Palpitations, CTCAE
Homo sapiens, DisGeNET, all sources

UMLS: C3160712
Class: Finding

Score 0.1 to 0.3 (64):
SLC25A4 ATRX CACNA1S CACNA2D1 CAV1 CAV3 CLCNKB DAXX DLST DSC2 DSG2 FH FOS GABRA3 GATA4 GATA6 GYG1 KCNA5 KCND3 KCNH2 KCNJ2 KCNQ1 MAX MDH2 MEN1
MYL2 MYL3 MYL4 NPPA PKP2 POLG PPARG RET SCN5A SCN9A SDHA SDHB SDHC SDHD SLC12A3 NR2F2 TP53 VHL CNBP SLC25A11 KCNE2 AGPAT2 POPDC1 POLG2 KIF1B
ISCU BSCL2 RRM2B PRKAG2 TET2 SDHAF2 TMEM127 TWNK JPH2 CDH23 CRELD1 TMEM43 CAVIN1 KCNJ18
